# GOBP_PROTEASOME_MEDIATED_UBIQUITIN_DEPENDENT_PROTEIN_CATABOLIC_PROCESS

Organism: Mus musculus
Source: MSigDB 2026.2.Mm, GO biological process

proteasome-mediated ubiquitin-dependent protein catabolic process

Members (577):
Abce1 Afg2b Agap3 Agt Akirin2 Akt1 Ambra1 Amn1 Anapc1 Anapc10 Anapc11 Anapc13 Anapc15 Anapc16 Anapc2 Anapc4 Anapc5 Anapc7 Ankrd9 Apc Apc2 Appbp2 Araf Arih2 Armc5
Armc8 Arrb1 Arrb2 Asb1 Asb11 Asb14 Asb16 Asb18 Asb2 Asb7 Asb9 Ascc2 Ascc3 Ate1 Atg7 Atm Atxn3 Aurka Axin1 Axin2 Bag5 Bag6 Bbs7 Bfar Birc2
Bmal1 Btrc Caml Cbfa2t3 Cbx4 Ccar2 Ccdc6 Ccin Ccnf Cd2ap Cdc16 Cdc20 Cdc20b Cdc23 Cdc26 Cdc27 Cdc34 Cdc34b Cdk7 Chfr Clec16a Clock Clu Commd1 Cop1
Crbn Csnk1a1 Csnk1d Csnk1e Csnk2a2 Csnk2b Ctnnb1 Cul1 Cul2 Cul3 Cul4a Cul4b Cul5 Dab2 Dcaf1 Dcaf11 Dcaf12 Dcaf13 Dda1 Ddb1 Ddit3 Ddrgk1 Derl1 Desi1 Det1
Dmac2 Dnajb2 Dtl Dtx1 Dtx2 Dtx3 Dtx3l Dtx4 Dvl1 Ecrg4 Edem3 Eif2ak3 Eif3h Elob Elobl Eloc Epm2a Epo Epor Ercc8 Faf2 Fbxl12 Fbxl13 Fbxl14 Fbxl15
Fbxl16 Fbxl17 Fbxl18 Fbxl19 Fbxl2 Fbxl20 Fbxl21 Fbxl22 Fbxl3 Fbxl4 Fbxl5 Fbxl6 Fbxl7 Fbxl8 Fbxl9 Fbxo10 Fbxo11 Fbxo17 Fbxo2 Fbxo22 Fbxo24 Fbxo27 Fbxo28 Fbxo3 Fbxo31
Fbxo32 Fbxo38 Fbxo39 Fbxo4 Fbxo42 Fbxo44 Fbxo45 Fbxo46 Fbxo48 Fbxo6 Fbxo7 Fbxo9 Fbxw11 Fbxw4 Fbxw5 Fbxw7 Fbxw8 Fem1a Fem1al Fem1b Fem1c Fhit Flcn Fnip1 Foxf2
Foxo4 Fzr1 Gabarap Gan Gba1 Gclc Ghr Gid4 Gid8 Gipc1 Glmn Gna12 Gsk3a Gsk3b Hamp Hamp2 Hectd1 Hectd3 Herc2 Hfe Hsp90ab1 Hspa1a Hspa1b Hspbp1 Huwe1
Igf2bp2 Il33 Ipp Itch Ivns1abp Jak2 Kat2a Kat5 Kbtbd12 Kbtbd2 Kbtbd3 Kbtbd6 Kbtbd7 Kbtbd8 Kcmf1 Kctd10 Kctd13 Kctd17 Kctd2 Kctd5 Keap1 Kif14 Klhdc1 Klhdc10 Klhdc2
Klhdc3 Klhl1 Klhl10 Klhl11 Klhl12 Klhl13 Klhl15 Klhl17 Klhl18 Klhl2 Klhl20 Klhl21 Klhl22 Klhl23 Klhl24 Klhl26 Klhl28 Klhl29 Klhl3 Klhl30 Klhl32 Klhl35 Klhl36 Klhl38 Klhl4
Klhl40 Klhl41 Klhl42 Klhl6 Klhl7 Klhl8 Klhl9 Lrrc58 Lrrc75a Lrrk2 Ltn1 Lztr1 Maea Map1a Map3k7 Mapk3 Mapk8 Mapk9 Marchf6 Marchf8 Mdm2 Mta1 Mtm1 Mtor Myc
N4bp1 Naa30 Naglu Nccrp1 Ncoa3 Ndfip1 Ndfip2 Nedd4l Nemf Nfe2l2 Nhlrc1 Nhlrc3 Nkd2 Nlrp4a Nlrp4b Nlrp4c Nlrp4e Nlrp4f Nop53 Nploc4 Nsfl1c Nub1 Ogt Oog1 Oog2
Oog3 Otub1 Otud5 Pabir1 Pabir2 Pabpn1l Pam Paqr3 Park7 Pbk Pcbp2 Pcnp Peli1 Phf20l1 Pias1 Pja1 Pja2 Plaa Plk1 Plk2 Plk3 Pml Pmp22 Ppp2cb Ppp2r5c
Ppp3ca Pramel1 Pramel11 Pramel14 Pramel15 Pramel16 Pramel18 Pramel19 Pramel21 Pramel22 Pramel23 Pramel24 Pramel25 Pramel26 Pramel28 Pramel29 Pramel30 Pramel31 Pramel33 Pramel35 Pramel38 Pramel40 Pramel41 Pramel42 Pramel43
Pramel44 Pramel45 Pramel46 Pramel47 Pramel51 Pramel53 Pramel7 Prickle1 Prkaa1 Prkca Prkn Psen1 Psen2 Psma1 Psma2 Psma3 Psma4 Psma5 Psma6 Psma7 Psma8 Psmb1 Psmb10 Psmb11 Psmb2
Psmb3 Psmb4 Psmb5 Psmb6 Psmb7 Psmb8 Psmb9 Psmc1 Psmc2 Psmc3 Psmc4 Psmc5 Psmc6 Psmd1 Psmd10 Psmd14 Psmd2 Psmd4 Psmd6 Psmd7 Psmd8 Psmf1 Rab40b Rab40c Rack1
Rad23a Rad23b Ranbp10 Ranbp9 Rara Rbck1 Rbx1 Rchy1 Rffl Rhobtb3 Riok3 Rmnd5a Rmnd5b Rnf10 Rnf115 Rnf122 Rnf126 Rnf139 Rnf145 Rnf170 Rnf180 Rnf181 Rnf186 Rnf187 Rnf216
Rnf34 Rnf4 Rnf7 Rnf7l Rpl11 Rps6kb1 Rragc Rxra Rybp Senp1 Set Sh3bgrl Sh3rf2 Sharpin Shh Siah1a Siah1b Siah2 Sirt1 Sirt2 Sirt6 Skp1 Skp2 Smad3 Smad6
Smarcc1 Smurf1 Smurf2 Snhg15 Socs2 Socs4 Socs5 Socs7 Spop Spopfm2 Spopfm3 Spopl Spsb1 Spsb2 Spsb3 Spsb4 Src Srms Stk33 Stub1 Styx Sumo1 Sumo2 Syvn1 Taf9
Tbl1x Tbl1xr1 Tbx21 Tdpoz1 Tdpoz2 Tdpoz3 Tdpoz4 Tdpoz5 Tdpoz8 Tdpoz9 Tgfb1 Tlk2 Tnfaip1 Topors Traf4 Trf Trib1 Trib2 Trib3 Trim13 Trim2 Trim25 Trim26 Trim28 Trim3
Trim30a Trim30b Trim36 Trim38 Trim39 Trim45 Trim63 Trim71 Trim72 Trim9 Trip12 Trip4 Trpc4ap Ttc36 Ube2a Ube2b Ube2c Ube2d1 Ube2d3 Ube2f Ube2g1 Ube2h Ube2i Ube2k Ube2n
Ube2s Ube2u Ube2v2 Ube2w Ube3a Ube3d Ube4b Ubqln4 Ubr1 Ubr2 Ubr3 Ubr4 Ubr5 Ubxn1 Ubxn11 Ubxn2a Ubxn2b Ubxn7 Uchl5 Ufd1 Ufl1 Usp10 Usp14 Usp26 Usp38
Usp44 Usp5 Usp7 Usp9x Vcp Vhl Wac Wdr26 Wnt10b Wwp1 Wwp2 Wwtr1 Xbp1 Xpo1 Ywhag Zer1 Zfand2a Zfand2b Zfp418 Zfp574 Zfp598 Znrd2 Znrf1 Znrf2 Znrf4
Zswim8 Zyg11b

Exact source: GO:0043161
